TBX6 (T-box transcription factor 6)
Homo sapiens, ChEA3 tissue library, endocrine glands

Content: genes co-expressed with the factor in samples of this tissue

Co-expressed genes (300):
IL10 LAMB4 AC008686.1 RPL23AP28 RP11-6B6.3 DNAJC5G RP11-266L9.1 RP11-603B24.1 CACNG2 SCN11A RP11-467L19.8 RP11-592N21.1 MGAT4EP CXorf58 SHC1P2 DDX50P2 SMC1B ANP32BP3 FHP1 ACTG1P19 AL360294.1 RPL23AP24 SPATA22 RPSAP18 RPS4XP9
TERB1 PAX3 KLRK1 RPL23AP62 HERC2P7 OR13C3 FAUP2 OR8B6P NPM1P35 RP11-560B16.5 SPO11 GARIN1B PCDHB17P RP13-580B18.2 GNMT RP11-138H8.4 RPS3AP1 RP11-366M4.17 RP11-123M21.2 NANOGP1 RPL12P34 RP11-1072N2.2 RPS24P17 OR3A1 LINC03042
HMGA1P3 RPS15AP12 HORMAD2 DRGX AC098831.4 OR8B7P GABARAPL3 RP5-1107A17.2 SLC8A3 ENSAP1 HSPD1P11 PRRG3 RP11-43P5.1 DNAH3 RP3-514P16.1 TCP11 RP1-89D4.1 HNRNPA3P12 RP11-129B9.1 MTMR8 RP11-1113L8.6 BACH2 TPI1P1 RP11-295H24.3 SYNGR4
DCAF4L2 RPSAP29 DNMT3L RPL5P12 FH AC108039.1 RPL23AP15 FGF23 PRG4 UBTFL9 RP11-680E19.1 HOXD10 ARHGAP42P5 RP3-399J4.2 RBM8B DBNDD1 AC073055.2 RANP4 RUNX3 RPL6P25 AL928654.7 CABP4 SEPTIN12 BEST2 RP11-177B4.1
UBTFL11 PXDNL RP11-65N13.6 DRC7 LYPD4 RPS24P13 RP11-307L3.2 DDX50 CYLC2 RP11-277P12.6 RP11-349N19.2 RAD51AP2 PRR16 RPSAP74 PCDHGA10 RP11-567M21.3 RLN2 DIS3L RBFOX3 ZDHHC22 CCR6 IL12B RP11-941H19.1 RPS6KL1 RP11-312J18.5
KCNJ15 HORMAD1 PCDHB5 FBXO45 SCGB2A2 MOGAT3 TNNI3K HIF3A TEX11 RP1-34L19.1 SVOP RPL12P13 RP11-149F8.3 RPGRIP1 PAGE2B C1QBP RP1-27O5.3 RP11-257K9.8 ONECUT3 BUB1 SLC25A48 TEN1-CDK3 PCDHB18P LINC00933 SUGT1P2
PLD5 AC115617.2 RPSAP53 AC000367.1 GMFB FLG2 TFB1M CH17-5A7.1 TPM3P9 KCNMB1 TP73 LRRC4C LRRC37A9P SUN3 RPS6P21 RP11-113I24.1 RP11-694O4.1 NANOS3 RP5-890O15.3 ARHGEF26 IL40 AL592183.1 RP11-307P22.1 TPM4P1 STK31
GALNT4 APELA REEP1 CHMP4B GPR85 C22orf46P KNL1 AC005086.2 HTATSF1P1 CHRNE CNKSR2 CHST5 MYOG FZD7 BCAT2 RP11-492D6.3 RP3-499B10.3 TEN1 LPAR4 CPAP CFAP210 RP11-217O12.1 UBE2N FRG1 FMNL1
RP11-462B18.1 FHIT MYADML SLC6A20 APOBEC3G MARCHF6 HNF4A BUB3P1 GPR83 HMGN1P14 H2AC1 SRGAP1 CCDC28A-AS1 ARSG TMEM39A NCALD RASGEF1B MIXL1 TP63 ACSM6 PHAX SINHCAFP3 FADS6 CKLF-CMTM1 AC006509.7
SPATA4 AC009487.6 MTND1P32 RP11-29O13.1 SPEF2 EEF1A1P31 SLC22A3 PRAME CTSLP2 UCKL1 G6PC1 BTN3A2 PDGFA AXDND1 RP11-290O12.1 VENTX CTB-159G17.4 DUX4L19 TRIM16 ANGPT4 NOX4 CNDP1 POU5F1 WIPF3 CNBD2
CPEB1 B3GAT2 HYAL4 VIL1 TCL1B GP2 NOG DDX4 ADAMTS4 TAFA3 MTND4P6 RPSAP48 RP11-290L7.5 MCTS2 C3orf70 EFNA5 YWHAQP5 CCNB1IP1 B4GAT1 NPAP1P3 SUSD5 TBX5 LIPH VRK3 TTC17
DPPA3 EGLN3 BMPR1B APOOL SALL4 TUBB8 LUZP4 DNAJB5P1 GABRP PDCD4 USP9YP3 CFAP410 PKP2 PHACTR1 SSR1 RP11-473P24.2 RP11-484L7.1 ADH6 PNPLA5 TMEM109 RP11-157G21.2 MAEL TNFSF13B RP11-38O23.4 RHEBL1
